Disease: Hereditary leiomyomatosis and renal cell cancer
Species: Homo sapiens
Database: Orphanet rare diseases and associated genes
Description: Hereditary leiomyomatosis and renal cell cancer (HLRCC) is a hereditary cancer syndrome characterized by a predisposition to cutaneous and uterine leiomyomas and, in some families, to renal cell cancer.
Identifier: ORPHA:523
Parent terms: is a Genetic skin tumor or hamartoma; is a Inherited renal cancer-predisposing syndrome; is a Inherited gynecological cancer-predisposing syndrome; is a Rare skin tumor or hamartoma

Associated genes (1):
- FH (fumarate hydratase): disease-causing germline mutation(s), PMID:15937070 PMID:21398687
